Phenotype: pronephric glomerular capillary
Species: Danio rerio
Database: ZFIN single-gene phenotypes, by affected structure or process
Description: Capillary that is part of the pronephric glomerulus. Glomerular capillary endothelial membranes in zebrafish normally have a fenestrated morphology that is visible at the ultrastructural level.
Identifier: ZFA:0005309
Parent terms: is a anatomical entity; is a capillary; part of pronephric glomerulus
Aspect: zebrafish anatomy

Genes whose perturbation gives this phenotype (11):
- apol1 (apolipoprotein L1): (collapsed) AB + MO3-apol1 ZDB-PUB-160504-7; (collapsed) li4Tg + MO3-apol1 ZDB-PUB-160504-7; (collapsed) li4Tg + MO1-apol1 ZDB-PUB-160504-7; 1 more
- cd2ap (CD2 associated protein): (distended) WT + MO1-cd2ap ZDB-PUB-160722-4
- hey2 (hes related family bHLH transcription factor with YRPW motif 2): (absent) WT + MO1-hey2 ZDB-PUB-100621-20
- lmx1bb (LIM homeobox transcription factor 1, beta b): (increased diameter) AB + MO1-lmx1bb ZDB-PUB-140524-3
- noto (notochord homeobox): (membrane detached from pronephric glomerular basement membrane) noto<n1/n1> (AB) ZDB-PUB-000824-1; (glomerular endothelium fenestra closed) noto<n1/n1> (AB) ZDB-PUB-000824-1; (attached to common cardinal vein) noto<n1/n1> (AB) ZDB-PUB-000824-1
- nphs1 (NPHS1 adhesion molecule, nephrin): (hypotrophic) WT + MO2-nphs1 ZDB-PUB-140213-9
- nphs2 (NPHS2 stomatin family member, podocin): (hypotrophic) WT + MO3-nphs2 ZDB-PUB-140213-9
- pdgfrb (platelet-derived growth factor receptor, beta polypeptide): (dilated) pdgfrb<um148/um148> ZDB-PUB-210728-39
- ponzr1 (plac8 onzin related protein 1): (non-functional) WT + MO1-ponzr1 ZDB-PUB-120127-1; (hypoplastic) WT + MO1-ponzr1 ZDB-PUB-120127-1
- tmem63c (transmembrane protein 63C): (dilated) li1Tg + CRISPR1-tmem63c ZDB-PUB-190323-8
- tnnt2a (troponin T type 2a (cardiac)): (increased size) y1Tg + MO1-tnnt2a ZDB-PUB-100621-20
